abolished crossover junction endodeoxyribonuclease activity
Schizosaccharomyces pombe, PomBase single-locus phenotype annotations

A molecular function phenotype in which crossover junction endodeoxyribonuclease activity is absent.

Identifier: FYPO:0003667
Synonyms: crossover junction endodeoxyribonuclease activity abolished
Parent terms: is a abolished catalytic activity; is a abnormal crossover junction endodeoxyribonuclease activity

Genes whose perturbation gives this phenotype (3):
- mus81 (Holliday junction resolvase subunit Mus81): mus81-DD (amino_acid_mutation, Not assayed or wild type, Enzyme assay data) PMID:11719193
- cce1 (cruciform cutting endonuclease Cce1): cce1-D230N (amino_acid_mutation, Not assayed or wild type, Enzyme assay data) PMID:11726496; cce1deltaSAP+delta244-258 (partial_amino_acid_deletion, Not assayed or wild type, Enzyme assay data) PMID:12823554; cce1-D46N (amino_acid_mutation, Not assayed or wild type, Enzyme assay data) PMID:11726496; 2 more
- eme1 (Holliday junction resolvase subunit Eme1): eme1delta (deletion, Enzyme assay data) PMID:11719193
